Organism: Homo sapiens
Source: KEA3, prePPI library
Content: binding partners predicted by PrePPI

Interacting proteins (103):
AAK1, ABL1, ABL2, ANKK1, ANKRD17, ANKRD44, ANLN, AP2M1, AXL, BMPR2, BRAF, BTK, CAPZA2, CDC42BPA, CDK13, CDK2, CDK6, CDKL1, CLTB, CLTC, DAPK1, DBN1, EGFR, EPS15, FER,
FES, FGFR1, FGFR2, FGFR3, FGFR4, FGR, FLNA, FN1, FYN, GAK, GBA1, GSK3B, GTSE1, HCK, IQGAP1, IRAK3, IRAK4, ITK, JAK1, JAK2, KDM5B, KDR, KIDINS220, KMT2A, LATS1,
LCK, LIMA1, LIMS1, LRRK1, LRRK2, LYN, MAP3K2, MAP3K20, MAP3K7, MAP4K5, MBP, MERTK, MYH9, MYLK, MYO18A, MYO19, NUMB, PAK2, PDLIM7, PICALM, PKN2, PPP1CB, PRKAR2A, PRKAR2B, PTK2,
PTK2B, PTK7, RET, ROCK1, ROCK2, ROR1, ROS1, RPS6KA3, RSF1, RYK, SEC16A, SLC25A41, SRC, STK38, STK38L, SYNPO, TAOK1, TAOK3, TBCK, TEC, TERF1, TERF2, TXK, ULK3, VRK2,
XPO1, YES1, YWHAB

Kinase: BMP2K (BMP2 inducible kinase)
